Set: GATOR2 complex
Species: Homo sapiens
Database: Enrichr library Jensen COMPARTMENTS
Set type: proteins located in a subcellular compartment
Resource: http://compartments.jensenlab.org/

Genes (24):
- DLGAP5 (DLG associated protein 5)
- MTOR (mechanistic target of rapamycin kinase)
- AURKA (aurora kinase A)
- RRAGB (Ras related GTP binding B)
- SESN3 (sestrin 3)
- SESN2 (sestrin 2)
- PLK1 (polo like kinase 1)
- NPRL3 (NPR3 like, GATOR1 complex subunit)
- SEC13 (SEC13 homolog, nuclear pore and COPII component)
- NPRL2 (NPR2 like, GATOR1 complex subunit)
- WDR24 (WD repeat domain 24)
- SEH1L (SEH1 like nucleoporin)
- RRAGD (Ras related GTP binding D)
- KIF2C (kinesin family member 2C)
- SLC38A9 (solute carrier family 38 member 9)
- RHEB (Ras homolog, mTORC1 binding)
- DEPDC5 (DEP domain containing 5, GATOR1 subcomplex subunit)
- ULK1 (unc-51 like autophagy activating kinase 1)
- SESN1 (sestrin 1)
- CCL4 (C-C motif chemokine ligand 4)
- RRAGC (Ras related GTP binding C)
- EFNA5 (ephrin A5)
- WDR59 (WD repeat domain 59)
- RRAGA (Ras related GTP binding A)
